Ventral medial ganglionic eminence precursor cell, Medial ganglionic eminence
Homo sapiens, CellMarker 2.0

Papers: Interneuron origin and molecular diversity in the human fetal brain. Nature neuroscience 2021 (PMID 34737447)
Tissue: Medial ganglionic eminence
Condition: normal

Marker genes (4):
- LHX8 (LIM homeobox 8): experiment (PMID 34737447)
- ZIC1 (Zic family zinc finger 1): experiment (PMID 34737447)
- ZIC2 (Zic family zinc finger 2): experiment (PMID 34737447)
- ZIC4 (Zic family zinc finger 4): experiment (PMID 34737447)
